GO term: regulation of developmental process
Species: Drosophila melanogaster
Database: Gene Ontology annotations
Description: Any process that modulates the frequency, rate or extent of development, the biological process whose specific outcome is the progression of a multicellular organism over time from an initial condition (e.g. a zygote, or a young adult) to a later condition (e.g. a multicellular animal or an aged adult).
Identifier: GO:0050793
Parent terms: is a regulation of biological process
Regulates: regulates developmental process
Child terms with annotated genes: regulation of cell fate commitment (32); regulation of anatomical structure morphogenesis (181); regulation of hemocyte proliferation (40); regulation of development, heterochronic (12); regulation of cell differentiation (277); regulation of salivary gland boundary specification (8); regulation of retinal cell programmed cell death (14); regulation of male pigmentation (1); regulation of female pigmentation (1); regulation of muscle organ development (17); regulation of developmental growth (243); regulation of dendrite development (53); negative regulation of developmental process (216); positive regulation of developmental process (255); regulation of entry into reproductive diapause (7); regulation of neuron projection regeneration (14); regulation of synapse maturation (5); regulation of muscle tissue development (7); regulation of apoptotic process involved in development (14); regulation of cell fate determination (1); regulation of gonad development (1); regulation of multicellular organismal development (283); regulation of stem cell population maintenance (5)
Aspect: biological process
Further genes annotated only to more specific terms: 675
Evidence codes: IEA electronic annotation; IMP mutant phenotype

Genes annotated directly (2):
- scaf (scarface): involved in, IMP PMID:25737837
- Met (Methoprene-tolerant): involved in, IMP PMID:15609573

Genes annotated directly: involved in, IEA (20):
- Dad (Daughters against dpp)
- exp (expansion)
- Ns1 (Nucleostemin 1)
- CG30054 (uncharacterized protein)
- Mer (Merlin)
- sls (sallimus)
- Wnt4 (Wnt oncogene analog 4)
- N (Notch)
- vvl (ventral veins lacking)
- Moe (Moesin)
- Delta (delta)
- CG17760 (uncharacterized protein)
- hop (hopscotch)
- cta (concertina)
- Galphaq (G protein alpha subunit q)
- reb (rebuf)
- nub (nubbin)
- Dhc64C (Dynein heavy chain 64C)
- Pten (Phosphatase and tensin homolog)
- bt (bent)
